Set: Breast Hs-578T BTO:0003885 P001355
Species: Homo sapiens
Database: Enrichr library ProteomicsDB 2020
Set type: proteins with high abundance in a cell line or tissue by mass spectrometry
Resource: https://www.proteomicsdb.org/

Genes (324):
ACADVL, ACO2, ACP2, ACSL3, ACTBL2, ACTN1, ACTN4, ADAT1, AHDC1, AHNAK, ALCAM, ALDH1B1, ALDH1L2, ALKBH7, ANXA2, ANXA6, APMAP, ARF4, ARHGAP39, ARHGEF18, ARPC4, ASPDH, ASPH, ATL3, ATP5F1A,
AXL, B4GALT5, B4GALT7, BARD1, BCL2L12, BCOR, BNIP3, BNIP3L, BPNT2, C5orf15, C8orf82, C9orf43, CABP7, CADM1, CALD1, CALR, CALU, CAP2, CASZ1, CBFA2T2, CBR3, CCDC102A, CCDC47, CD44, CDAN1,
CDH13, CDH2, CEP250, CEP290, CERCAM, CGREF1, CHST14, CKAP4, CNN1, CNPY4, CNTNAP1, COL18A1, COL1A1, COL1A2, COL4A1, COL5A1, COL5A2, COL6A1, COL6A2, COL6A3, COLGALT1, CPAP, CPQ, CRIM1, CRTAP,
CSPG4, CSPP1, CTHRC1, CTNNA1, CTNNB1, CTNND1, CTTN, CYB5R3, DAB2, DAG1, DDOST, DOT1L, DPYSL2, ECE1, EDEM3, EDIL3, EEF1D, EEF1G, EHD2, ELOVL1, ENG, ENO1, EOGT, EPC1, ESYT1,
EVI5, FAAH2, FAAP100, FBLIM1, FBLN1, FBXO11, FCER1G, FERMT2, FHIP2B, FKBP10, FKBP11, FKBP14, FKBP7, FKBP9, FLNA, FN1, FNDC3B, FSTL1, GALNS, GALNT5, GANAB, GGT7, GLS, GOLIM4, GPAM,
GPX7, GPX8, GTF2IRD1, HDLBP, HSP90B1, HSPA13, HSPB1, HSPB6, HYOU1, IGFBP7, IKBIP, ITGA5, ITGAV, ITGB1, ITGB8, JAG1, KDELR3, KDM5B, KDM6A, KHSRP, LAMB1, LAMB2, LAMC1, LAMP1, LARP6,
LATS1, LETMD1, LMAN1, LMTK2, LNPK, LPCAT4, LUM, LYST, MANSC1, MARCKS, MCAM, MFSD1, MICAL2, MMP14, MMUT, MPP2, MPV17L2, MRC2, MSH5, MSRB3, MYOF, NAT14, NCEH1, NCLN, NDEL1,
NOMO1, NPRL3, NPTN, NRM, NRP1, NT5DC2, NUCB1, P3H1, P3H2, P3H4, P4HA1, P4HA2, P4HB, PALLD, PCOLCE, PCYOX1, PDIA3, PDIA4, PDIA5, PDIA6, PDLIM3, PDLIM5, PDLIM7, PEDS1, PEX13,
PGRMC2, PHF12, PHF21A, PIK3C2G, PISD, PKD2, PLOD1, PLOD2, PLXNA1, PLXNA2, PLXND1, POFUT2, POLI, POMK, POP1, POSTN, PPIC, PRKCSH, PTGFRN, PTGIS, PTMS, PTPRG, PVR, PXDN, RAB1B,
RAB23, RAB2A, RAB32, RAB5C, RAB6A, RCN1, REST, RGL2, RNF185, ROBO1, RPN1, RPN2, RRAS, RRBP1, RTN1, RTN3, RTN4, RXRB, SACM1L, SCARB2, SDC2, SEC22B, SEC61A1, SEL1L3, SELENOM,
SENP6, SEPTIN11, SERPINH1, SFPQ, SHMT2, SIK2, SIL1, SLC1A4, SLC1A5, SLC25A1, SLC25A11, SLC25A32, SLC2A1, SLC39A14, SLC39A7, SLC3A2, SLC7A1, SLC7A5, SMPD1, SND1, SNX14, SORBS2, SPARC, SREBF2, SRPRB,
SS18L2, SSR1, ST3GAL1, STARD13, STC2, STX12, STXBP4, SUMF1, SUPT6H, SYNC, SYNGR1, TAGLN, TBX3, TCHH, TFRC, TGFB2, THAP2, THY1, TMED9, TMEM109, TMEM123, TMEM214, TMEM237, TMX3, TNRC18,
TNRC6C, TOMM70, TP53I11, TPCN1, TRAM1, TRERF1, TRIM16, TRIM4, TRIOBP, TTC21B, TUSC3, TXNDC5, UBE2J2, UGDH, USP40, UTS2, VASN, VCL, WNT5A, YIF1B, ZBTB2, ZFAND2B, ZFHX3, ZYX
